Organism: Homo sapiens
Source: miEAA, miRTarBase mature

microRNAs (67):
hsa-miR-105-5p, hsa-miR-1184, hsa-miR-1203, hsa-miR-1205, hsa-miR-1255b-2-3p, hsa-miR-125b-2-3p, hsa-miR-1273h-5p, hsa-miR-1301-5p, hsa-miR-149-3p, hsa-miR-155-3p, hsa-miR-17-3p, hsa-miR-181a-2-3p, hsa-miR-3065-5p, hsa-miR-30b-3p, hsa-miR-30c-1-3p, hsa-miR-30c-2-3p, hsa-miR-3122, hsa-miR-3144-5p, hsa-miR-3158-5p, hsa-miR-3165, hsa-miR-340-3p, hsa-miR-363-5p, hsa-miR-3649, hsa-miR-3685, hsa-miR-3689a-3p,
hsa-miR-3689b-3p, hsa-miR-3689c, hsa-miR-383-3p, hsa-miR-3913-5p, hsa-miR-3974, hsa-miR-4258, hsa-miR-4457, hsa-miR-450a-1-3p, hsa-miR-455-3p, hsa-miR-4640-3p, hsa-miR-4655-5p, hsa-miR-4684-5p, hsa-miR-4728-5p, hsa-miR-4764-3p, hsa-miR-513b-5p, hsa-miR-548ad-3p, hsa-miR-548c-3p, hsa-miR-5739, hsa-miR-6089, hsa-miR-610, hsa-miR-624-3p, hsa-miR-6502-5p, hsa-miR-6513-5p, hsa-miR-6745, hsa-miR-6761-3p,
hsa-miR-6779-5p, hsa-miR-6780a-5p, hsa-miR-6785-5p, hsa-miR-6788-5p, hsa-miR-6793-3p, hsa-miR-6798-3p, hsa-miR-6799-5p, hsa-miR-6805-5p, hsa-miR-6821-3p, hsa-miR-6827-3p, hsa-miR-6861-3p, hsa-miR-6883-5p, hsa-miR-7106-5p, hsa-miR-7853-5p, hsa-miR-7977, hsa-miR-8485, hsa-miR-887-5p

microRNA set: ARL5C
